Disease: Bulla of lung
Species: Homo sapiens
Database: DisGeNET, all sources
UMLS: C0241982
Class: Disease or Syndrome

Score below 0.1, mostly text-mined (11):
CTNNB1, EGF, EPHX1, GYPC, HSPG2, KRT14, SMAD2, SMAD4, TIMP2, SLC9A6, CD274
